lysinuric protein intolerance
Xenopus tropicalis, Alliance of Genome Resources disease annotations

An amino acid metabolic disorder characterized by the body's inability to effectively break down lysine, arginine and ornithine and by renal hyperdiaminoaciduria, especially lysinuria, and by impaired formation of urea with hyperammonemia after protein ingestion. It has material basis in homozygous or compound heterozygous mutation in the amino acid transporter gene SLC7A7 on chromosome 14q11.

Identifier: DOID:0060439
Synonyms: dibasic amino aciduria II; Hyperdibasic Aminoaciduria; LPI; LPI - Lysinuric Protein Intolerance; SLC7A7-related condition
Parent terms: is a amino acid metabolic disorder
Evidence codes: IEA electronic annotation

Associated genes (1):
- slc7a7 (solute carrier family 7 (amino acid transporter light chain, y+L system), member 7): implicated via orthology, IEA based on SLC7A7 (Hsa), Slc7a7 (Mmu), slc7a7 (Dre)
